Organism: Homo sapiens
Source: Human Phenotype Ontology gene annotations

Genes with this phenotype in their diseases (1):
- HAL (histidine ammonia-lyase): histidinemia (OMIM:235800); Histidinemia (ORPHA:2157, obligate)

Phenotype: Histidinuria
An increased concentration of histidine in the urine.
Identifier: HP:0002927
Synonyms: Elevated histidine in urine; High urine histidine levels
Parent terms: is a Increased proteinogenic amino acid level in urine
